Organism: Mus musculus
Source: MSigDB 2026.2.Mm, Mammalian Phenotype Ontology

Members (6):
- Mos (Mos proto-oncogene, serine/threonine kinase)
- Nos3 (nitric oxide synthase 3, endothelial cell)
- Ptgs2 (prostaglandin-endoperoxide synthase 2)
- Fmn2 (formin 2)
- Cttn (cortactin)
- Ccnb3 (cyclin B3)

Set: MP_ABNORMAL_POLAR_BODY_MORPHOLOGY
any structural anomaly of one of the small cells that are produced during the development of an oocyte and ultimately degenerate; a polar body contains one of the nuclei derived from the first or second meiotic division but little or no cytoplasm
Exact source: MP:0012736
